Organism: Danio rerio
Source: ZFIN single-gene phenotypes, by affected structure or process
Aspect: zebrafish anatomy

Genes whose perturbation gives this phenotype (5):
- celsr3 (cadherin, EGF LAG seven-pass G-type receptor 3): (functionality) celsr3<w65/+> + MO1-celsr3 (AB) ZDB-PUB-110823-11; (functionality) celsr3<w65/w65> (AB) ZDB-PUB-110823-11; (axon terminus morphology) celsr3<w65/w65> (AB) ZDB-PUB-110823-11
- dscaml1: (terminal bouton stratification) dscaml1<vt1/vt1> (AB/TL) ZDB-PUB-191108-5
- get1 (guided entry of tail-anchored proteins factor 1): (synaptic transmission, glutamatergic decreased process quality) get1<hi1482Tg/hi1482Tg> ZDB-PUB-151125-15
- pde6c (phosphodiesterase 6C, cGMP-specific, cone, alpha prime): (axon increased amount) pde6c<w59/w59>; q16aTg; q16bTg ZDB-PUB-130211-16; (axon increased length) pde6c<w59/w59>; q16aTg; q16bTg ZDB-PUB-130211-16; (dendrite increased amount) pde6c<w59/w59>; q16aTg; q16bTg ZDB-PUB-130211-16; 4 more
- slc1a2b (solute carrier family 1 member 2b): (functionality) WT + MO2-slc1a2b ZDB-PUB-170615-6; (functionality) WT + MO3-slc1a2b ZDB-PUB-170615-6

Further genes annotated to more specific terms (2):
pum3, ctbp2a

Phenotype: ON-bipolar cell
A bipolar neuron found in the retina and having connections with photoreceptors cells and neurons in the inner half of the inner plexiform layer. These cells depolarize in response to light stimulation of their corresponding photoreceptors.
Identifier: ZFA:0009319
Synonyms: ON-bipolar cells
Parent terms: is a retinal bipolar neuron
Child terms with annotated genes: rod bipolar cell (2)
